Organism: Xenopus laevis
Source: Gene Ontology annotations
Aspect: molecular function
Further genes annotated only to more specific terms: 1933
Evidence codes: IEA electronic annotation

Genes annotated directly: enables, IEA (4):
gckr.L gfpt2.L gpi.L gpi.S

GO term: carbohydrate derivative binding
Binding to a carbohydrate derivative.
Identifier: GO:0097367
Parent terms: is a binding
Child terms with annotated genes: lipopolysaccharide binding (1); nucleoside binding (3); glycosaminoglycan binding (23); chitin binding (5); ribonucleotide binding (1891); purine deoxyribonucleotide binding (1); sialic acid binding (2); proteoglycan binding (8); fructose-6-phosphate binding (1); poly-ADP-D-ribose binding (2)
